Gene list: ChIP_RNF2_18974828
Species: Homo sapiens
Database: Harmonizome dataset ESCAPE Omics Signatures of Genes and Proteins for Stem Cells
Study: PMID:18974828
Set type: PubMedID
Association: gene-PubMedID associations by PubMedID of publication reporting gene signature
Measurement: association by data aggregation

Genes (1260):
ABCA3, ABCG4, ABHD15, ABTB2, ABTB3, ACKR1, ACVRL1, ADAM11, ADAM12, ADAM30, ADAMTS1, ADAMTS15, ADAMTS19, ADAMTS2, ADAMTS3, ADAMTS5, ADAMTS7, ADAMTS8, ADCY1, ADCY5, ADCY8, ADCY9, ADGRA2, ADGRB1, ADGRB2,
ADGRL3, ADM, ADORA1, ADRA1A, ADRA1D, ADRA2A, ADRA2B, ADRA2C, ADRB1, AEBP1, AFF3, AFG3L2, AGAP2, AGPAT1, AHSG, AIF1L, AJM1, AK5, ALDH1A2, ALDH1A3, ALX3, ALX4, AMER2, ANKRD33B, ANKRD34A,
ANKRD34B, ANKRD63, ANO1, ANTXR2, AOX1, APLN, APOA1, APOA4, APOBEC4, APOF, APP, APPBP2, AQP5, AR, ARG2, ARHGAP10, ARHGAP20, ARHGEF17, ARHGEF26, ARHGEF28, ARHGEF40, ARID3C, ARSB, ARSI, ASAH1,
ASCL1, ASCL2, ASIC2, ASPNAT, ASTN2, ATOH1, ATOH8, ATP11A, ATP1A3, ATP2B3, ATP5F1C, ATP8B1, ATXN1, AUTS2, AVPR1A, B3GAT2, B4GALNT1, B4GALNT2, BACE2, BACH2, BAHD1, BARHL2, BARX1, BARX2, BCAN,
BCL11A, BCL11B, BCL2, BCL2L11, BCOR, BCORL1, BDNF, BHLHA9, BHLHE22, BHLHE23, BHLHE40, BHLHE41, BICC1, BIN1, BMI1, BMP1, BMP2, BMP3, BMP4, BMP6, BMP7, BMPER, BNC1, BOC, BRMS1L,
BRSK2, C11orf87, C12orf56, C1orf115, C1QL1, C1QL2, C1QL3, C1QL4, C3orf70, C9orf50, CA2, CA7, CABLES1, CACHD1, CACNA1E, CACNA1G, CACNA1H, CACNA1I, CACNA2D2, CACNA2D3, CACNB2, CACNB4, CACNG4, CADM2, CADM3,
CALCR, CALHM1, CALN1, CAMK1D, CAMK2D, CAMK2N1, CAMK4, CAMKK1, CAPN2, CASKIN1, CASP7, CAVIN1, CAVIN3, CBLN1, CBX4, CBX8, CCBE1, CCDC177, CCND2, CCNO, CCPG1, CCR10, CCR9, CD24, CD244,
CD83, CDC50B, CDH11, CDH2, CDH22, CDH3, CDH4, CDH8, CDK14, CDK5R2, CDKN1C, CDKN2A, CDKN2C, CDS1, CDX2, CEBPA, CELF4, CERK, CERS1, CGAS, CHD3, CHRD, CHRM3, CHRNA5, CHST15,
CHST2, CHST7, CHST8, CHSY3, CILP2, CITED1, CITED4, CLCC1, CLCF1, CLDN11, CLDN23, CLDN3, CLIC6, CLSTN1, CLSTN2, CNIH3, CNPPD1, CNTNAP1, COCH, COL12A1, COL13A1, COL14A1, COL15A1, COL25A1, COL26A1,
COL27A1, COL2A1, COL4A1, COL4A2, COLEC12, COLGALT2, COMMD3, COMP, CPEB1, CPEB2, CPED1, CPNE7, CR2, CRABP1, CRHR1, CRLF1, CRTC3, CRYBA2, CSGALNACT1, CSMD1, CTDSPL, CTIF, CTNND2, CXCL12, CXCL14,
CXCR4, CXXC4, CYP19A1, CYP1B1, CYP24A1, CYP26A1, CYP27B1, DACH1, DBX1, DCBLD1, DENND11, DGAT2, DGKG, DHH, DHRS3, DIO3, DIPK1C, DISC1, DKK2, DLGAP2, DLK1, DLK2, DLL1, DLL4, DLX1,
DLX2, DLX3, DLX4, DLX5, DMBX1, DMRT1, DMRT2, DMRT3, DMRTA2, DNAJA4, DOC2B, DOP1B, DPF3, DPP10, DPYSL4, DPYSL5, DRGX, DSCAML1, DUOX2, DUOXA2, DUSP2, DUSP26, DUSP4, EBF1, EBF2,
EBF3, EBF4, ECEL1, EDIL3, EDN1, EFHD1, EFNA3, EFNA5, EFNB2, EFR3B, EFS, EGFLAM, EGLN1, EGLN3, EGR2, EGR3, EGR4, EIF4G3, ELFN1, ELFN2, ELOVL4, EMID1, EMILIN2, EMILIN3, EMX1,
EMX2, EN1, EN2, ENPP1, EOMES, EPHA10, EPHA4, EPHA5, EPHA6, EPHA7, EPHB1, EPHX3, EPHX4, ESR2, ESRP1, ESRRB, ESX1, ETS1, EVA1A, EVA1C, EVX1, EVX2, EXTL1, EYA4, FADS3,
FADS6, FAM110C, FAM114A1, FAM131B, FAM163A, FAM181B, FAM217B, FAM78A, FAT4, FBN1, FBN2, FBXO32, FDPS, FEV, FEZF2, FFAR4, FGF12, FGF16, FGF19, FGF20, FGF3, FGF5, FGF8, FGF9, FGFR2,
FGFR3, FHDC1, FIBCD1, FJX1, FLI1, FLNC, FLRT2, FLT1, FLT3, FOSL2, FOXA1, FOXA2, FOXB1, FOXB2, FOXC1, FOXC2, FOXD1, FOXD2, FOXD3, FOXD4, FOXE1, FOXE3, FOXF1, FOXF2, FOXG1,
FOXL1, FOXL2, FOXO6, FOXP2, FOXQ1, FRAS1, FREM2, FRZB, FST, FSTL4, FUT4, FXYD1, FZD1, FZD10, FZD2, FZD4, FZD8, GAB2, GABBR2, GABRA1, GABRA5, GAD1, GAD2, GADD45G, GALNT12,
GALNT14, GALNT16, GALNT17, GALNT3, GALNT6, GALR1, GAS1, GAS6, GATA2, GATA3, GATA4, GATA5, GATA6, GBX1, GDF10, GDF6, GDF7, GDNF, GDPD5, GFI1, GFOD1, GFRA1, GFRA2, GFRA4, GHSR,
GLIS1, GLIS3, GNAL, GNAS, GOLIM4, GP1BB, GPAT3, GPC1, GPC3, GPC6, GPR150, GPR176, GPR27, GPR50, GPR88, GPRC5B, GPRC5C, GRAMD1B, GRB10, GRB14, GREM1, GRHL2, GRID1, GRIK1, GRIK3,
GRIN2B, GRIN2C, GRIP1, GRM1, GRM7, GRM8, GRP, GSC, GSX1, GSX2, HAND1, HAND2, HAPLN4, HAS2, HCN4, HCRTR1, HDGFL3, HEG1, HELT, HES2, HES5, HES7, HEY1, HHIP, HIC1,
HIVEP2, HLA-DQB1, HLF, HLX, HMGA2, HMX1, HMX2, HMX3, HNF1B, HOMER2, HOXA10, HOXA11, HOXA13, HOXA2, HOXA3, HOXA5, HOXA6, HOXA7, HOXA9, HOXB1, HOXB13, HOXB2, HOXB3, HOXB4, HOXB5,
HOXB6, HOXB7, HOXB8, HOXB9, HOXC10, HOXC11, HOXC12, HOXC13, HOXC4, HOXC5, HOXC6, HOXC8, HOXC9, HOXD10, HOXD11, HOXD12, HOXD13, HOXD3, HOXD8, HOXD9, HPCAL4, HPSE, HR, HRH3, HRK,
HS3ST2, HS3ST3A1, HS3ST3B1, HS3ST5, HS6ST2, HS6ST3, HSF4, HSPA2, HTR1A, HTR1B, HTR6, HTRA1, HTRA4, ICMT, ID3, ID4, IER5, IGDCC3, IGF2, IGF2BP2, IGF2BP3, IGFBP5, IGFBPL1, IGSF21, IGSF23,
IHH, IKZF3, IL15RA, IL6R, INA, INHBB, INKA1, INKA2, INSM1, INSM2, INTS7, IRF2, IRF5, IRF8, IRS1, IRS4, IRX1, IRX2, IRX3, IRX4, IRX5, IRX6, ISL2, ISLR2, ITGB1,
ITLN1, ITPKA, ITPKB, JAG1, JAZF1, JPH1, JPH3, JUN, KAZALD1, KBTBD12, KCNA1, KCNA2, KCNA6, KCNC2, KCNC4, KCND3, KCNG3, KCNJ4, KCNK1, KCNK12, KCNK13, KCNK15, KCNK2, KCNK4, KCNK9,
KCNMA1, KCNQ1, KCNS3, KCTD1, KCTD12, KCTD8, KDR, KIAA1549L, KIF17, KIF1A, KIF21B, KIF26B, KIN, KIRREL3, KITLG, KL, KLHDC1, KLHDC8A, KLHL14, KLRG2, KREMEN2, L3MBTL3, LAMP5, LARP1B, LATS2,
LBH, LBX1, LBX2, LCN9, LEF1, LFNG, LGALS7, LGR5, LHFPL3, LHX1, LHX2, LHX5, LHX6, LHX8, LHX9, LIMCH1, LIN7A, LIPG, LMF2, LMO2, LMX1A, LMX1B, LONRF3, LOX, LPAR3,
LPGAT1, LPL, LRAT, LRATD1, LRFN5, LRIG1, LRP2, LRRC7, LRRC75B, LRRK1, LRRN2, LRRN4, LRRTM1, LRSAM1, LTBP2, LTK, LYN, LYPD1, LYPD6B, MAB21L1, MAF, MAFA, MAFB, MAP3K21, MAP6,
MAPK11, MAPK12, MAPK9, MAPT, MC4R, MCAM, MCIDAS, MDGA1, MDGA2, MECOM, MEGF11, MEIS1, MEOX2, MESP1, METRNL, MFSD2A, MGLL, MICU2, MIXL1, MKX, MLLT3, MMP15, MMP16, MMP27, MN1,
MNX1, MPP3, MSC, MSX1, MSX2, MXI1, MYB, MYCL, MYH8, MYO5B, MYRIP, NAGS, NALF2, NBL1, NCALD, NCAM1, NCS1, NDNF, NEBL, NECAB2, NEFL, NEFM, NEGR1, NELL1, NELL2,
NES, NEUROD2, NEUROG1, NEUROG2, NEUROG3, NEXN, NFATC1, NFIA, NFIC, NFIL3, NFIX, NGEF, NHLH2, NIBAN2, NIN, NIPAL4, NKD1, NKX1-2, NKX2-1, NKX2-2, NKX2-3, NKX2-4, NKX2-5, NKX2-8, NKX3-1,
NKX3-2, NKX6-1, NKX6-2, NMNAT2, NOG, NOL4, NOTCH1, NOTUM, NPAS1, NPAS2, NPAS3, NPFFR2, NPHS2, NPNT, NPR1, NPR2, NPR3, NPTX1, NPY, NR2E1, NR2F1, NR2F2, NR4A2, NR5A1, NRCAM,
NRG3, NRGN, NRK, NRN1, NRP1, NRP2, NRXN2, NSG1, NT5E, NTN1, NTN4, NTNG1, NTRK2, NTRK3, NXPH1, OCLN, OLFM2, OLIG1, OLIG2, OLIG3, ONECUT1, ONECUT2, ONECUT3, OPRD1, OSBPL6,
OSR1, OSR2, OTOP1, OTP, OTX1, OTX2, OVOL1, OVOL2, OXTR, P2RY1, P4HA2, PAG1, PANX2, PAPPA, PAQR9, PARP12, PARP8, PAX1, PAX2, PAX3, PAX6, PAX7, PAX8, PAX9, PBX3,
PCDH1, PCDH10, PCDH11X, PCDH17, PCDH18, PCDH7, PCDH8, PCDHAC2, PDE10A, PDE3A, PDE3B, PDE4A, PDE8A, PDGFB, PDGFRA, PDLIM2, PENK, PFDN4, PGR, PHLDB1, PHOX2A, PHOX2B, PHTF2, PITPNM3, PITX1,
PITX2, PITX3, PKDCC, PKNOX2, PKP1, PLAAT5, PLAU, PLEKHA2, PLEKHH3, PLEKHO1, PLK5, PLLP, PLXNA4, PLXNC1, PLXND1, PODXL, POPDC3, POU3F1, POU3F2, POU3F3, POU4F2, POU4F3, PPARGC1B, PPM1E, PPM1H,
PPM1L, PPM1M, PPME1, PPP1R1B, PPP1R3B, PPP1R9B, PPP2R2C, PRAG1, PRAP1, PRDM13, PRDM14, PRDM16, PRDM6, PRICKLE1, PRIMA1, PRKAG2, PRKCE, PRKCH, PRKG1, PRKG2, PROK2, PROKR2, PROM1, PROX1, PRR15,
PRR18, PRRX1, PRSS12, PRSS23, PRSS3, PSTPIP2, PTF1A, PTGER3, PTGER4, PTH1R, PTHLH, PTPN14, PTPN18, PTPN5, PTPRM, PTPRT, PTPRU, PTPRZ1, PTRH2, PXDC1, PXT1, RAB20, RAB3A, RAB5IF, RAB6B,
RAI1, RASGRF1, RASL10A, RASL10B, RASSF10, RASSF2, RAX, RBFOX1, RCC1, RCSD1, RELN, RET, RETSAT, RFTN1, RFX4, RGL3, RGMA, RGS10, RGS17, RGS20, RGS6, RGS7BP, RGS9BP, RHBDL3, RHOBTB1,
RIMS4, RIPK2, RIPK4, RIPPLY3, RND1, RNF150, RNF220, RORA, RPRML, RRAGD, RREB1, RRP1B, RSPO1, RSPO2, RTN1, RTN4R, RTN4RL1, RTN4RL2, RUMY1, RUNX1, RXFP3, RYR2, S1PR5, SALL3, SAMD4A,
SAMD5, SATB2, SCARF2, SCN4B, SCN5A, SCN7A, SCRT1, SCUBE2, SCYL1, SDC1, SDK2, SEL1L3, SEMA3F, SEMA5A, SEMA5B, SEMA6A, SEMA6D, SENP1, SERTM1, SETD7, SEZ6, SEZ6L, SFMBT2, SFRP1, SFRP2,
SFRP5, SGPP1, SGPP2, SH3PXD2A, SH3RF3, SHANK3, SHC3, SHC4, SHCBP1L, SHE, SHH, SHISA2, SHISA3, SHISA6, SHOX2, SHROOM1, SIAH2, SIDT1, SIM1, SIM2, SIRPA, SIX1, SIX2, SIX3, SIX6,
SKIDA1, SKOR1, SLC16A2, SLC16A9, SLC1A2, SLC22A23, SLC24A2, SLC24A4, SLC2A10, SLC30A10, SLC30A3, SLC35D3, SLC39A8, SLC43A1, SLC4A4, SLC5A1, SLC6A20, SLC6A4, SLC6A5, SLC7A8, SLC9A2, SLC9A5, SLIT2, SLITRK2, SMAD6,
SMARCA2, SMARCD3, SMO, SMOC2, SNAP91, SNPH, SNTB1, SNTG1, SOBP, SOCS1, SORBS1, SORCS3, SOWAHA, SOWAHB, SOX1, SOX11, SOX13, SOX17, SOX18, SOX21, SOX3, SOX4, SOX7, SOX8, SOX9,
SP5, SP8, SP9, SPATS2L, SPHK1, SPOCK1, SPOCK3, SPON1, SPSB1, SPSB4, SRD5A2, SRMS, SRSF10, SSBP2, SSTR1, ST3GAL1, ST8SIA1, ST8SIA2, ST8SIA6, STAC2, STK32A, STK32C, STK39, STRIP2, STXBP5,
STXBP6, SVEP1, SYNM, SYPL2, SYT12, SYT6, TACO1, TACSTD2, TBC1D1, TBC1D4, TBR1, TBX1, TBX15, TBX18, TBX2, TBX20, TBX21, TBX4, TBXT, TDRD6, TENM4, TERB1, TESC, TFAP2A, TFAP2B,
TFAP2C, TFAP2D, TFAP2E, TGFB1, TGFB2, TGFBR2, TGFBR3, THBD, THPO, TIFA, TLCD4, TLL1, TLX1, TLX2, TLX3, TMCC3, TMEM108, TMEM121B, TMEM132D, TMEM132E, TMEM151A, TMEM163, TMEM178A, TMEM179, TMEM181,
TMEM215, TMEM229A, TMEM267, TMTC1, TNFAIP2, TNFSF9, TNRC18, TNXB, TOX, TP73, TPM1, TRAF4, TRIB2, TRIL, TRIM47, TRIM9, TSC22D3, TSHZ1, TSHZ3, TTC7A, TUBG2, TUBGCP4, TULP1, TWF1, TWIST2,
UCN, UGT1A1, UNC5B, UNC5C, UNC5D, UNCX, USP44, UST, VASH2, VAX1, VAX2, VCAN, VGF, VGLL2, VLDLR, VSTM2A, VSTM2B, VSX2, VWC2, WDR86, WNK2, WNT1, WNT10A, WNT10B, WNT11,
WNT2B, WNT3, WNT3A, WNT5A, WNT6, WNT7A, WNT7B, WNT9A, WNT9B, WRAP73, WT1, XRCC5, ZBTB16, ZBTB24, ZBTB46, ZBTB7C, ZC3HAV1, ZCWPW1, ZDHHC14, ZFHX4, ZFPM1, ZFPM2, ZHX1, ZHX2, ZIC1,
ZIC2, ZIC5, ZNF280D, ZNF467, ZNF503, ZNF521, ZNF536, ZNF579, ZNHIT3, ZNRF4
